Factor: ESR1 (estrogen receptor 1) (part 5 of 19)
Species: Homo sapiens
Database: GTRD 20.06
Method: at least one ChIP-seq meta-cluster of the factor in the promoter, -1000 to +100 bp from the transcription start site

Bound genes, continued:
DNAAF1 WDR53P1 TOMM20P3 RNA5SP307 CCZ1 ENSG00000241651 ENSG00000241022 RPS24P10 MIR663B RPS10P4 Z68871.1 RNU6-925P HSPB7 LINC01480 AL137078.1 H2AC10P ENSG00000271114 OR6C65 JDP2 CWC22 RNU6-1124P MYCN SNORD5 AC084018.2 RPS27AP4
ANP32B HP TMEM203 ENSG00000235819 AC084083.1 CCNJL RNU6-1129P SUSD4 SIGLEC12 NR1H3 AC117460.1 AK6P1 CHGB ENSG00000270324 COMMD6P1 AC008914.1 MTND5P12 MIR4790 AL133243.2 ENSG00000279567 ENSG00000235957 AC007527.2 TMX3 ENSG00000232901 ENSG00000276991
LINC02772 RNU6-275P AC018638.7 MIR203A GKAP1 ST6GAL1 AC084756.1 RPS27P18 PDGFRL CARHSP1 ENSG00000253707 PDHX RPS3AP12 ENSG00000269961 ENSG00000123870 ZNF354A LNP1 MRPL2P1 ATP6V1G1P5 LINC02982 DEFB110 CSRP1 RN7SL831P STAG3 MT1B
FXR1 ARLNC1 TMEM26 NSD3 SNORA50C RTL4 LYRM7 RNU6-748P ENSG00000232142 UGT2B28 AC113145.1 TIALD BHLHE22 SALL4 ENSG00000270440 AC108134.3 ENSG00000255401 ENSG00000271205 MIR383 ENSG00000229299 ENSG00000259577 RN7SL163P AC012510.1 TNFRSF14 SNORA5C
RN7SL744P ENSG00000259457 ENSG00000214269 ENSG00000279172 MIR4421 AC016949.1 RNU4-52P RPL7P36 HEY1 OR14J1 ENSG00000237027 MIR378F ENSG00000224436 BEX4 ENSG00000235665 AC020978.1 ST8SIA5 UBE2CP2 RPL26P23 RPL7P53 AC008869.1 ENSG00000234962 KIAA1143 ENSG00000257275 MTND2P13
TMEM121B FAM86MP ENSG00000281655 USP6NL-AS1 RMND5B TOR1B PTGES2 RPS6 SNCB PRSS36 ENSG00000272869 LOC100129554 TUBAL3 LINC00682 ENSG00000254871 PCDHGA10 AP000347.2 AL445309.1 RNU6-215P MAD2L1 EFNA3 CD83P1 PHF24 MTCO1P8 ENSG00000279621
ENSG00000275756 ENSG00000250309 MIR7106 MRGPRD DCUN1D1 ARSK ENSG00000261882 AC061975.7 RCAN1 ENSG00000251254 ENSG00000260430 AC011498.6 SERTAD3 SAP30-DT FSCN2 AC135050.3 AC063979.2 RAB7A TRBV10-1 MIR6879 ZNF25 TLCD3A RPL7P29 ZNF431 CDKN1A
LOC100420683 EML2 OR7H1P ACKR2 ENSG00000238266 AL049780.1 AC027796.5 RAB34 ENSG00000244723 MIR3689F ENSG00000226141 ENSG00000280022 AL591686.1 ENSG00000269236 ENSG00000267490 RNA5SP447 ASS1P3 AFG2B DMXL2 TBC1D25 CNTFR DSTYK RGPD2 RBAK-RBAKDN ENSG00000266486
LINC00665 ENSG00000270729 ENSG00000241295 EBAG9P1 TMEM164 SLC25A38 ENSG00000280163 RNA5SP470 ENSG00000226196 ZNF75D ENSG00000204053 RNASEH2A TEDDM1 RNVU1-31 OR13C5 KRTAP5-4 KDM6A ENSG00000174912 ENSG00000270666 ZNF317P1 TYW3 HIPK4 LINC02239 ZNF296 MTND6P21
ENSG00000230665 LRRC52 AC004160.1 PCDHB3 MIR1246 ENSG00000251484 ENSG00000267166 AL138899.1 ENSG00000260345 AL352984.1 AC108751.4 IL9 TRIM53CP SPIN1 ENSG00000269383 ZNF17 RPL15P13 NTN1 RPS15AP3 KRTAP10-10 PDHA2 RN7SKP121 ENSG00000278991 SLCO6A1 FAM110C
LOC100131038 C2orf80 E2F3 AL117382.2 PRORP DRC11L SCPPPQ1 DENR AC241644.2 TSPAN10 ENSG00000236473 RPS24P5 AC139149.1 EFCAB14-AS1 RN7SL318P RNU6-573P DNM1P33 AC063976.1 TANGO6 ENSG00000278997 MTX1LP TRBV7-4 AC012464.3 DMAC1 LOC105370777
LAGE3 APOLTP CSMD2 ENSG00000248696 RNU6-1333P MIR150 OR4A8 DKKL1 ENSG00000233998 RNF39 ENSG00000279983 LINC01224 NUP62CL LOC124909425 OR9R1P AC019211.1 DNAAF4-CCPG1 RNU6-1270P TNNI3K PDCL3P7 RPL31P30 RNU5A-4P ENSG00000243440 ENSG00000259650 ZSWIM7
ENSG00000237298 FRMPD1 AC117383.1 ENSG00000231952 PML SPTLC2 RN7SKP171 EFCAB10 COPRS ENSG00000232455 SDHAP1 INSIG1-DT MIR515-2 TMEM200B H4C1 ENSG00000215409 MORC1-AS1 GTF2IP11 ENSG00000259848 MIR1262 ENSG00000251301 ENSG00000224066 ENSG00000270605 FLT1 C5orf22
ENSG00000254915 ENSG00000250727 ENSG00000278893 ENSG00000244155 GSPT1 GOT2P7 SP100 SKIC2 PPFIA2-AS1 RN7SL362P BRD8 ATP2A1 CAMTA1 LINC00618 TTLL12 IL23A LINC02273 KLF8 TFF2 RNA5-8SP5 ENSG00000246627 AC096649.1 CYP2A13 UBL7-DT CCDC70
ENSG00000230502 AC010463.2 SLC25A14 ENSG00000164616 ZNF557 CCR6 AP003472.2 ABCA7 RNU6-587P CAP1P2 RN7SL712P DEFB124 AP003043.1 AC084879.2 SLC35E3 ENSG00000224311 F13A1 VWA8 SF3A3P1 CLCA4 AL592071.1 ENSG00000251391 VAX1 DGAT1 AC020913.2
FOXB1 AP000766.1 AP000721.2 ENSG00000255109 LINC02751 AC006296.1 RNU6-12P AC110800.1 LOC124903098 ENSG00000259378 NPAS4 ENSG00000226465 ITSN2 CST7 AC027097.2 MSRB1 AC093843.1 AL161640.1 H3-5 ENSG00000232296 RNU6-1088P RN7SL814P ELOCP31 ENSG00000272721 DDX11L5
NPHS1 RNA5SP208 FGFBP1 ENSG00000239967 ENSG00000257343 ENSG00000228683 LINC02980 PCGF3-AS1 RFX8 MAP4K1-AS1 AC100775.1 DDX18P3 VAMP2 CC2D2A AC092162.2 RPL12P37 LINC02909 ENSG00000279273 AL157700.1 UBIAD1 ENSG00000230323 ENSG00000276185 AC002094.2 FMO5 ENSG00000228330
AC027682.3 RN7SL472P ENSG00000278580 LOC124900490 RPS2P28 SCHLAP1 HMGB3P15 ENSG00000226443 ILK RN7SL564P LSP1P1 STAT5B MIR4646 ENSG00000267188 AGRP ENSG00000251253 GPC5-AS1 SNORC ZNF236-DT SPATA8 ENSG00000237169 LITAFD PCTP ENSG00000236394 AL117350.1
ENSG00000248105 COL18A1-AS1 RPS2P6 HS2ST1 HIF1A-AS3 ENSG00000230886 NUB1 LRR1 RPL23AP78 RNVU1-28 ENSG00000281873 ENSG00000277611 RBBP8P1 KIAA1143P2 LINC01766 CYGB CSMD1 LRBA-AS1 SCN9A AC002069.2 NUAK2 AC087672.1 EGR1 SSC4D UBALD1
FZD6 ENSG00000225671 AC123912.2 MIR6776 ENSG00000268864 MTERF3 ENSG00000279294 MT1F RNU4ATAC ENSG00000252409 MIR8052 PXYLP1 GGNBP2 UBE2E3 CPB2 ENSG00000279650 TTLL11 ENSG00000261429 ENSG00000215380 FDPSP1 ENSG00000259544 GASK1B LOC124900454 ENSG00000281205 ENSG00000235571
AC007038.2 RFPL4B RTRAF LRRC8E MIR6130 PANK2 FRYL AC096637.1 SLC66A1 ENSG00000228426 MIR516A2 MICALL1 ENSG00000277549 RPAP2 SPOCD1 ENSG00000231961 CMKLR2 IRAG1-AS1 ENSG00000227593 TNN AL662844.3 MIR519B ENSG00000270185 WNT1 AC246785.3
ECI1 AC100778.3 PAGE3 MIR1245B IGFN1 THEMIS RPL23AP34 AP003555.1 CHSY1 TCEAL7 SERPINA5 ZNF714 UBE2V1P16 TXNRD3NB COXFA4L2 NIP7 HTR5A-AS1 S100A6 CCL26 ENSG00000225638 RPL3L LOC100422519 APOBEC3B ENSG00000241607 ENSG00000233703
ZNF790-AS1 ENSG00000242142 ENSG00000250634 SPTSSA ENSG00000254906 SH3BGRL AC013724.1 PIRAT1 MIR6881 RNU7-116P LINC01535 FAM170A MMP24 ENSG00000279880 H2AC4 ENSG00000228480 AFDN AP002761.2 CFAP298-TCP10L MYMK SLC35C1 GPI AC007563.1 ENSG00000283043 BRI3P2
MTND4P12 ENSG00000260173 C2orf72 RPL23AP52 ENSG00000237514 ENSG00000231251 ENSG00000256361 ITFG2-AS1 ENSG00000271609 LOC105370993 HMGB3P28 ENSG00000227709 ENSG00000226022 HMGB3P4 TRBV22-1 ZNF143-AS1 ENSG00000267145 IGHVIII-76-1 ENTREP3 MTCO3P10 KRT85 LRFN2 TMEM59 CNFN ENSG00000227835
ENSG00000272455 SH2D1A ENSG00000223012 ENSG00000260274 GDI1 MIR593 AC243829.1 HESX1 ENSG00000240568 ENSG00000224585 ENSG00000227905 HES5 ENSG00000258549 LOC100133225 PIN1P1 RNU7-195P ENSG00000278215 PLD5 MAN1C1 CDCA7L BMPR2 MTCYBP28 LRCH4 ENSG00000236779 ENSG00000248739
RNA5SP269 MIR6765 AC130343.2 DNAI4 PCSK5 PTS SYNE4 ELANE ENSG00000235267 AC022498.1 RNU7-183P ENSG00000231942 AP001020.1 AC007216.3 ENSG00000280186 AL137078.2 ENSG00000267604 TXNIP LINC02032 AC007780.1 ENSG00000262772 ENSG00000268326 LOC124901526 RNU6-1005P THRA
ENSG00000227295 DPP8 TRPC6P1 AC004023.1 RN7SL154P AC114956.3 GCNT2P1 ENSG00000267082 EIF4EBP1 ENSG00000254728 ENSG00000253269 ENSG00000280338 KIF3B ENSG00000260870 ENSG00000283016 PPP2R5E ENSG00000248616 DAAM2-AS1 HNRNPAB TAF12 SUMO2P12 LINC02684 AC097634.2 ENSG00000230204 ENSG00000258325
ENSG00000265342 TEDC1 RN7SL314P ENSG00000279842 AC244093.3 RPS12P18 EIF3H ENSG00000279520 HCLS1 AL928596.1 MIR890 SNCA AC099398.1 STMND1 CDKN1B ENSG00000234604 RN7SL215P SDK1-AS1 NFATC3 NFAM1 MIR3197 ABHD10 AC011462.3 ENSG00000219747 RNASEH1-DT
HMGB1 PARPBP VAV2 OR5H2 ZNF687-AS1 LINC00676 NPHS2 INPP1 DENND2B ENSG00000200570 PSMD10 ENSG00000277466 ENSG00000259722 PLEK2 IGSF10 SPATA12 AC107029.2 NEU4 MYO5C YJU2 BMS1P3 AMN WASL MTCO1P57 ADARB2
SMOC2 AC009163.4 SUGCT-AS1 ITGB2-AS1 NOCT ZNF281 AL121885.1 ENSG00000263787 LIPC-AS1 RNU6-758P AC005625.1 SPACA9 ENSG00000230091 NTMT2 USP46-DT SMR3A ENSG00000255136 FUT6 ENSG00000281446 LINC00309 HES7 LINC00474 AC018362.1 ENSG00000231531 PRM2
CLSTN2-AS1 ENSG00000250038 SPATA25 WASHC2C ENSG00000230612 RNU6-1160P WAS ENSG00000250574 RN7SL685P ENSG00000227304 ENSG00000204904 MRPS21P7 EIF1AXP2 AC004801.5 A4GALT FAM9B RPS2P46 ENSG00000178882 AC019080.4 GBA1 ENSG00000226455 AC083843.2 ADCK5 RNA5SP318 RNU7-140P
RPS15AP40 ENSG00000227919 AC103952.1 SLC11A1 UVSSA TRPM6 MLXIPL RPP38-DT SFTPA1 ENSG00000261007 SCTR ENSG00000267628 LINC01203 MIR5687 RNF213 CACNA2D3-AS1 HEXIM1 SLC22A8 LINC01289 AC026770.1 ASB8 MTCL1 ENSG00000273331 SPNS2 AC093668.2
ZNF295-AS1 BCOR ENSG00000254943 PROCA1 ENSG00000228322 GSKIP MIR7158 RNA5SP514 GPRIN2 LGALS1 PHOX2B CEBPE LUADT1 CACNB4 TP53I11 RAB38 ENSG00000235559 SNORD8 ENSG00000235028 POLE4 NUFIP1 CEBPG PVALB ENSG00000235655 MIR125B2
ZNF33B ARMC8 WTIP ENSG00000231378 RCN2 TXNDC12 PRPF8 ENSG00000263862 CRYZ LRWD1 TRAJ23 TRIM2 ENSG00000279387 ENSG00000233720 LOXL1-AS1 ENSG00000250825 ENSG00000237620 OVOS2P LINC01267 ENSG00000259430 ENSG00000225427 AC008877.1 HCAR3 DDX27 ENSG00000279113
ENSG00000272752 ENSG00000274114 AC135048.3 LOC105373411 ENSG00000265303 OR9K1P ACSL6 ENSG00000255909 MIR219A2HG ENSG00000232756 POLR2F-AS1 AL132657.2 TNFRSF11A LOC124900271 ENSG00000221031 AC011369.1 LOC124900476 RAB18 KRTAP13-3 LOC124900344 MLPH GAPDHP74 ENSG00000234821 ENSG00000183688 ENSG00000224727
ENSG00000255358 NOS1 CCDC47 GVINP1 LARGE1-AS1 FAM89B ENSG00000263788 AP002358.1 NIM1K ENSG00000261313 POLDIP2 LINC01794 AC090739.1 AP002815.1 ENSG00000213526 MIR4289 ENSG00000276109 DNASE2B PLD4 SNX3 ENSG00000267346 SNRPGP12 CLIC1 ENSG00000261522 AL122023.1
ENSG00000249092 NUP35 MIR4769 ENSG00000255992 AC021483.2 AC021491.1 ENSG00000234345 ARHGEF26 ENSG00000253390 ZBTB11-AS1 LINC01164 PTPRB MRGPRF IGHD2-8 RPL17P26 KRTAP2-4 GPR37L1 ENSG00000268361 ENSG00000238021 AC005355.1 RBBP4 LINC02276 ENSG00000226949 ENSG00000251261 ENSG00000234770
RFWD3 RMST ENSG00000230182 POLR3B TSPAN7 RNU6-311P HSPA8 ENSG00000268714 LINC01820 ENO1 RNVU1-7 COQ8B MIR3684 CCL20 LOC100421622 AC011005.4 LOC107984948 CFAP298 ENSG00000277327 MTHFD1 AC079793.1 OR52H2P ENSG00000229652 CETP AC118555.1
RPL4P6 ENSG00000224463 ZNF618 ENSG00000257674 AC068898.1 ENSG00000255704 LINC00536 ABCE1 ENSG00000253702 ENSG00000217950 ENSG00000267558 KIF13B LIPK CEP170 NSMCE4A MTND1P3 ENSG00000197815 RNU6-823P TRBV5-3 ENSG00000229671 LOC101928924 CRCT1 ENSG00000172971 HSPB2-C11orf52 TEX14BP
LOC101928107 JARID2-AS1 LINC01779 HUNK AL139099.1 RN7SL356P ENSG00000273257 THAP11 AL355075.2 ENSG00000260797 ENSG00000236792 MIR34B AL353152.1 ENSG00000279332 ATP5F1A TEX14 ACOD1 PAQR8 ENSG00000200084 AL365330.1 AGRN IFNWP5 LOC124900264 ENSG00000279971 CKLF
RPS15AP5 ENSG00000236333 VCAM1 AC106037.3 EEF1AKMT1 MIR6719 C11orf97 UTS2B TRCR1 RGL3 RC3H1 ENSG00000266953 ATXN7L3 RPS3AP16 MCFD2 ENSG00000244479 GJB4 HSF2BP EPB41L4A-AS3 ENSG00000145979 TILRLS CAV3 AC110792.2 AC005546.1 VPS9D1
IQCB1 TNS1-AS1 ENSG00000255972 GJD4-AS1 RPS17P12 COL22A1 AL365258.1 AC006159.1 MIR4693 ENSG00000270409 AC108134.2 MTND4LP21 EPSTI1 AC135050.1 OR9I3P COPS9 ENSG00000225965 ENSG00000224783 RPL7L1P8 ENSG00000258010 ENSG00000253875 AC073321.1 ENSG00000280291 ZBTB20 BCLAF1
MIR4284 ENSG00000283057 SNAP23P1 AP4S1 MIR4799 HJURP HIGD2A HMGA2 AC124057.1 SAPCD2 ENSG00000253079 LINC01538 NTSR2 EOLA1-DT KRTAP10-1 HOMER2 RNA5SP448 ENSG00000258401 ENSG00000279407 RNU6-828P GALNT1 AC007879.3 PRSS29P RINL RPL15
SNAP25 AC087501.1 ENSG00000283515 SYCP3 ENSG00000231470 MTND4P9 TMEM108 AC011933.2 DNAJB14 RN7SL838P MIR128-2 AC117498.1 XIAPP3 ENSG00000232457 DENND4C MAP4K2 AC079610.2 ENSG00000270427 TUBGCP2 ZHX3 IGLV3-17 ENSG00000275823 RANBP1 BFAR ENSG00000279248
PRAMEF11 APOBR OLIG2 OR8V1P ENSG00000237166 MTND1P21 ORC4 RNU6-63P RN7SKP210 AC011816.2 TRAV24 AC004847.1 ENSG00000265352 LOC112268431 AC114730.2 AC116035.1 UBL4A ENSG00000228184 KCNAB1-AS1 MIR204 CRY1 ENSG00000274356 FGFR1 ENSG00000223428 GALR2
ENSG00000273373 AL035427.1 ENSG00000213644 SURF1 LINC02453 DHCR7 ENSG00000251463 RNU5E-7P LINC00640 VTN CACYBPP3 ENSG00000268580 MMP14 ENSG00000247049 AC026401.1 DNAJC11 RPL34P8 ENSG00000216781 DTNA AP005202.1 PRKAG2 SPTLC1P5 RPSAP38 AC087311.2 ENSG00000228638
ABCB7 CUBN PFAS GATA3 ENSG00000237439 AC013644.1 DRC9 ENSG00000282774 LRIT2 PRP4K RPL21P55 PCDHGB3 ENSG00000216352 EP400P1 RN7SL377P MIR1231 KANSL1L RPS20P33 GABPB2 GPR171 C3orf49 FMN1 ENSG00000253913 ZPLD2P IGLC5
TBPL1 ENSG00000239706 LINC01516 LOC101928682 AC067956.1 LINC02377 RING1 ENSG00000267396 RPL21P17 ENSG00000232352 DDIT3 AC023200.1 AP003071.4 COQ7-DT OR52N1 RPL12P46 ENSG00000230005 ENSG00000264300 TTC7B-AS2 NKAP FAM76A ENSG00000240108 RNA5SP446 AC138466.3 SINHCAF
CDA NUTF2P4 RTEL1P1 WDR7-OT1 GATA1 ENSG00000267484 LOC644909 ENSG00000176510 LINC00348 PRF1 RN7SKP259 GALP ENSG00000232486 TMEM63C SNHG8 SLIT2 MIR548Q ENSG00000270718 RNA5SP413 BHMT2 IFI44L AC233992.3 TMEM154 ENSG00000262777 DAD1
LOC105375971 DHX16 AL136114.1 MTCO2P5 ENSG00000239465 QARS1 AC005523.2 IAPP ENSG00000254497 DZANK1 RN7SL448P LYSMD3 LOC107985049 HEATR5B AL390243.1 AL121992.3 RNU6-167P ENSG00000220131 ENSG00000248986 ENSG00000279406 ERCC1 MIR6752 ITGAD SPTAN1 ENSG00000229020
RNU6-304P FZD4-DT RPL5P29 AC027243.1 STEAP1B-AS1 RABL3 ENSG00000142539 Z99289.3 EGFLAM AC019103.1 RFC4 ENSG00000240163 DGKK AC007390.2 AFG1L HFE ENSG00000269303 ENSG00000230450 SRP14P2 CDK9 ENSG00000253921 LOC124903101 MDFIC2 ENSG00000213740 LIPA
RPL26P11 LINC03125 ENSG00000270861 AL359258.2 AC008761.2 ENSG00000269188 NTF3 EXOC5 KRT19P3 LINC01687 ELN-AS1 SP2 THEM5 ZC3H3 SMPDL3B ENSG00000215284 NKG7 SNORA70E LOC105371856 SECISBP2L ENSG00000275103 METTL5P4 RPL19P3 MREG AC134407.1
GALNTL5 ENSG00000279231 RN7SL499P AL513314.1 ZNF709 NNAT ENSG00000227653 LINC00572 SGCE ENSG00000250277 ENSG00000255163 TDRKH-AS1 SCNN1A ENSG00000236405 MT1HL1 ARAP2 FAM241B SUPT5H RPL23AP77 LOC124900447 SALL3 MIR4780 ENSG00000280115 ENSG00000270822 KMT2E
CERS5 ALDH18A1 LDHAL6B BTG4 ENSG00000259317 ENSG00000280285 ENSG00000283230 BMPR1B ENSG00000226608 ATP5MGL LINC02851 EXOC1L FKBP4 AC078980.1 CDH13 AC092757.3 AC073539.3 AC024933.1 MAB21L3 PDGFD ZC3H15 LOC105372126 PDXK ENSG00000274353 ENSG00000279181
RPS6P17 ENSG00000250778 RPLP0P2 AC093025.1 IFT20 STAM GUCY1B2 RNU6-198P ENSG00000267642 LOC100422528 DLG3-AS1 RPL18 FABP5P6 ZNF436-AS1 LINC01101 GRAMD1A ENSG00000232979 LINC02670 AQP8 PTCSC2 RN7SL556P CNTROB ENSG00000270619 ENSG00000200198 CCDC154
RN7SL678P OR5K3 RPS6KA6 OR2M5 TRGV8 RPS25P7 AC010768.4 ENSG00000211491 SNORD105B AL451048.1 RPL26P34 ENSG00000265934 CEP295 ENSG00000270798 AL139240.1 ZP3RP ENSG00000213148 MIR532 MIR125B1 FAF1 ENSG00000252337 AC139887.1 RORA-AS1 ENSG00000234071 ENSG00000220925
RNA5SP190 SEMA5B POLG UQCRB ENSG00000064489 PPFIA4 AC009041.1 AC026355.3 ENSG00000235822 SSR4P1 ENSG00000229892 NEK4P2 PPM1L LARP4B-DT LOC112268198 ZNF66 RPS3AP48 MIR4298 ENSG00000232920 HTR4 ENSG00000255977 NTM TRBV12-3 OR6C6 ZFHX2
ENSG00000271370 SNORD115-22 RNU2-54P RPL35AP17 AC005381.1 TRBV18 ENSG00000213204 LOC124903931 RN7SKP82 ENSG00000233871 MIR4699 NOPCHAP1 URAD ACTBP12 CARD11 ZNF592 ARHGAP26 RNU6-78P OR2L9P ZCCHC18 ENSG00000273804 SLC7A4 LINC02231 ENSG00000224653 CSN1S1
CLEC4M SKIDA1 ENSG00000279601 ENSG00000224403 CUTC RNU6-200P ITPRIP ENSG00000273189 EIF3G RPL31P31 SNX6 COX5BP2 ENSG00000224224 ENSG00000263829 AC009119.2 BBIP1P1 LOC124909376 AC007106.1 POMGNT2 AF181450.1 KRT89P AL079307.2 ENSG00000225808 PTCD3 CLCN3
MIR4664 AC022167.1 RNU4-44P MANBAL EIF2A TLCD2 MTND3P6 HECTD4 TMEM183AP2 AC010973.1 AP000907.2 LOC100420647 CASZ1 ZBTB32 PRDM6 PERP ENSG00000222604 ENSG00000274059 RNU1-100P PRKG2-AS1 ENSG00000257954 ENSG00000235628 SIDT2 ENSG00000279035 LOC105371712
ENSG00000213328 ENSG00000248660 ENSG00000279722 RNU6-893P ENSG00000236911 TSPOAP1 HAND2-AS1 SRRM5 ENSG00000229759 AC093249.2 ENSG00000280991 ENSG00000228957 AL353593.1 SS18L2 ERBIN GCSAML TBC1D13 ENSG00000228681 ZNF35 TUBA1B ENSG00000253618 RNU6-1034P ENSG00000222515 ERICH6 ENSG00000233594
RNA5SP146 RIOK3 ENSG00000255145 AL121989.1 ENSG00000270246 ENSG00000283285 ACBD3 OR6B3 RASD1 RN7SL795P CHM LARP4B IGHV5-51 PAX5 ENSG00000248780 RPL13A MAPK6 LOC100130018 LOC124902847 ENSG00000277041 POMP CLEC2D FTCD-AS1 ENSG00000249065 ATP8B2
C2orf66 ENSG00000279343 AL603839.1 LINC01635 Z96074.1 TRDV2 WASHC2FP LOC124900353 B3GALT5-AS1 RPL32P4 ENSG00000235879 TMPRSS15 OR10J4 ENSG00000214843 ENSG00000258570 ZNF532 ENSG00000255397 ENSG00000232896 KLHL17 NR2F1-AS1 AC108752.1 ENSG00000246889 ENSG00000224713 AC104564.2 HSD52
ENSG00000223993 LOC105372710 ENSG00000232994 ENSG00000253196 RNF216P1 MIR4643 ENSG00000237745 LINC01709 ENSG00000257998 TAF1A URM1 ENSG00000229961 AC025187.1 LIPN FGFBP3-AS1 LOC124904332 ENSG00000279794 RPS6KB2 ENSG00000234624 MNAT1 MTBP SNORD19B AC008735.1 AL080317.1 RPL18AP13
SHLD2 ENSG00000257292 ENSG00000213089 ENSG00000279735 RPL7AP78 ENSG00000251312 ENSG00000204787 OSTN-AS1 ATP1B1 HTRA2 DYNC2I1 HMGXB3 SLC12A3 WASF1P1 LINC02809 DRAM1-AS1 AC004083.1 SCART1 ENSG00000255505 IFNAR1 STEAP4 GAPDHP34 ZNF667-AS1 RPL13AP14 UPP1
GYG2P2 FUT8 ZNF703 ENSG00000230796 AC103808.5 RPL36P1 AC144450.1 GSG1 SNORD54 SCMH1-DT PRSS3P1 AC005019.2 LINC02719 ENSG00000133808 SLC16A10 ENSG00000224312 MIR571 ATP6V1E2 PRNT ENSG00000259304 AC090559.2 SLC36A1 SNORA2A PHKG1P1 ZNRF3
AC091180.4 CTAGE7P AC099681.3 LINC02728 ENSG00000280226 ENSG00000255014 BICC1 ENSG00000255910 ENSG00000260522 ADORA1 MED28-DT TLK1 AL160291.1 SPRR2E LOC105372988 ENSG00000232080 ENSG00000258595 ENSG00000235338 WARS2P1 RNU6-456P MIR136 LINC02279 ESAM-AS1 PHF20 ENSG00000231466
PHYHIPL AC013480.1 WNK2 ENSG00000214578 ENSG00000246323 MIR3158-1 DECR2 RPS12P31 MAMDC2 AP1AR STK31 MAGEB16 DPH2 DNAH17 SNAP29 ENSG00000243864 RPL17P33 ENSG00000233805 AC087190.2 P2RY11 ENSG00000261235 IGFL2 RNF7 ABCA13 POP5
AC104794.2 STX2 TTC9B UBE2V1P6 SEMA4C DNAJC3 AC021549.1 RNF227 CBY1P1 ENSG00000225259 RPL23P3 CXCL11 AC068473.2 AC087045.2 PSMB8-AS1 RNU6-613P ENSG00000251112 LOC124905594 RPL23AP39 MYCT1 ENSG00000278985 LINC01822 AC125421.2 CLPX RNU6-1127P
RNA5SP260 AL160035.1 IQGAP1 C6orf58 HSD11B1-AS1 RNU6-672P PRORSD1P MIPEP H3P3 LACTB2-AS1 STX10 CLVS1 MTND4LP19 LOC124900637 AC079336.4 PON2 AR ASPA LIMK2 ENSG00000280432 ZNF600 LINC02396 ENSG00000255125 AC013403.2 SLCO4A1-AS1
BBLNP1 LUCAT1 ENSG00000263045 ENSG00000258402 ZNF211 TRIM45 FRG1 MVD AC011897.1 ENSG00000237205 SNORD114-12 MRM3P1 RFESD AC113391.2 RPS2P31 AP001970.1 RN7SKP289 PAICSP2 ENSG00000256594 AC068790.6 INE2 ENSG00000261215 GSDMC ETV2 ENSG00000249421
ENSG00000248795 SNORD115-26 DACT3-AS1 DTD1 RTEL1-TNFRSF6B ENSG00000259013 OR2A2 AC097713.1 CDH8 ENSG00000225551 STARD13-AS MIR4438 OR7E102P ENSG00000270926 AL133304.2 IFNL2 AGO3 AC093702.1 AC068722.2 LINC01854 AC006483.2 GABRD RPL36AL GARIN1B GART
RPS14 ENSG00000248785 LINC02511 LCORL LOC124906140 TWF1 RN7SKP267 AC079098.1 RPL31P46 ENSG00000226004 ENSG00000258052 AL731571.1 MRPS35P2 RPL7P18 UBAC2 C11orf16 RNA5SP407 ENSG00000218902 TRIM74 IL6ST RAC1P9 RNA5SP430 MSH5 ATXN2 ZNF614
BUB3 RPLP1 RPLP2P4 ENSG00000206090 AC117465.1 AC020917.3 ENSG00000236813 ENSG00000226466 AC022146.2 LDHD ENSG00000254771 ENSG00000228960 RANBP9 AC073023.1 MARCHF10-AS1 ENSG00000235495 LOC100419894 TCEA2 RN7SL498P AC020928.2 ENSG00000231699 AC134312.3 PLD2 AL031963.1 AC022431.1
ACER3 ENSG00000231414 SNORD63 PDXP ENSG00000257823 RN7SL709P AC005280.1 ENSG00000258064 SNUPN MIR6715B RNU6-359P JMJD4P1 AC103858.1 XYLB AC026979.3 AC137579.1 RPS6KL1 LINC01833 ENSG00000255215 ENSG00000226967 IL11RA ENSG00000275134 ENSG00000274154 TREML3P MAN2B1
GDNF RNA5SP400 ENSG00000229060 ENSG00000279544 ENSG00000257488 AKAP8L ENSG00000228536 MTND5P4 PAQR9 JAKMIP2-AS1 ENSG00000227773 AGPAT4 METRNL ENSG00000230256 LOC100128548 LINC02547 CCDC27 RPS4XP15 AL031599.1 ENSG00000227486 MIR376C PCGF3-AS2 MIR331 ENSG00000253288 AC025475.1
AL358394.1 RACGAP1 GDF7 DNAJC13 SEMA6C RNU1-136P MIS18BP1 ENSG00000279036 FAM216A WASHC3 REPS1 IHH ACTR3-AS1 ELOVL5 AL589765.6 ENSG00000239253 LY9 ENSG00000257119 ENSG00000265168 PDE7B-AS1 GDE1 ENSG00000236790 FEZ2 AL592166.1 SP8
RN7SL341P RN7SKP244 ENSG00000279399 RNU6-199P ENSG00000237876 LOC105375556 CNDP2 FBXO10 ENSG00000243664 ENSG00000230690 AL590648.2 MTCO3P44 MIR6783 KLRK1 GRM4 STARD10 GARIN5A MIR6769A DLEC1P1 APOC4 CHPT1 AP001005.3 LINC00847 ENSG00000236053 RSPO2
AC015660.2 ENSG00000254134 LINC02044 ZNF26 ENSG00000260455 MIR4530 PDRG1 MIR4674 INSYN1 ENSG00000243680 ENSG00000255105 C1orf210 ENSG00000238251 AC109460.1 BCO2 PKD2 ZPLD1 ENSG00000228639 ENSG00000265614 AL356489.1 AC016027.3 MIR33B ENSG00000213455 EGFLAM-AS2 NAMPT-AS1
LOC100422106 APBB1IP AC096711.2 ENSG00000269145 CSH2 MROH5 ENSG00000180389 TMC1 ENSG00000225398 ENSG00000270890 ENSG00000272274 RNU6-291P TNRC6A ZNF407-AS1 ENSG00000280369 PSME1 ASCC3 RNU6-205P SNORA46 ENSG00000279344 ACTR1B NETO1 RPS15AP18 ENSG00000249286 FBLIM1
MIR548H5 AL354956.1 ENSG00000253266 OR2M2 ENSG00000279179 ZNF860 ENSG00000218809 TRBJ1-4 STARD3NL ENSG00000279422 AC104316.2 LOC347097 HYMAI ENSG00000164393 KRT8P17 C19orf25 ZNF226 ENSG00000248546 AC092354.2 AP001476.3 AC016813.1 AL158825.2 ENSG00000228089 IGLL5 AC093904.1
TMBIM1 ENSG00000279705 ENSG00000182351 C19orf81 UCK1 MTND3P9 ELMO2 ENSG00000250377 AC010319.3 SERPINA1 ZNF708 ENSG00000260275 VAX2 RNU1-139P SNAI2 NRAP AC131159.1 RNU2-32P FOLR3 ENSG00000279613 ENSG00000224795 PCDHAC1 ENSG00000240777 ENSG00000226425 FGF10-AS1
LOC100288637 BMAL2-AS1 ENSG00000261691 SNPH CIMIP1 RNU6-501P ENSG00000258999 ENSG00000259192 AC013436.1 CCL3-AS1 RNU7-59P ST13P12 RNU6-1031P GDF6 PYGB ARID4A SS18L2P2 SAG MGAT4EP LINC02527 FZD4 SYCE1 SNORD4B AC007349.3 ENSG00000268823
ENSG00000228704 LINC01465 RNU7-90P SNHG33 ENSG00000243403 AC007527.1 MUS81 ENSG00000271380 ENSG00000229212 SIRAL1 AP003355.2 MPP7 WDR20 TFIP11-DT AC009305.1 MIR5195 EEF2 HRNR AC093206.1 LINC01689 POU6F2-AS1 LOC124906209 ALG8 IGHV3-30-2 OFD1
KRT8P33 IGLV4-60 SNORA73 EGR4 ENSG00000261575 TECTB LINC00870 ENSG00000259781 TMTC2 LINC02691 HAVCR1 AC021739.2 C1QL4 RACK1 NAALADL2-AS3 ENSG00000228019 SNORD53 ZNF723 HLA-K DNAJC5G ENSG00000233590 TMSB4X RNF167 ENSG00000231232 MSH2-OT1
SACK1G NUSAP1 AP002505.1 WDR75 AL157394.1 AC019257.2 LYST-AS1 ENSG00000256633 SLC4A1AP SNHG12 LOC105372295 ENSG00000253650 AP003555.2 ENSG00000258071 MIR3664 AL110115.2 ENSG00000223299 REELD1 PEA15 ENSG00000238076 AC108449.3 LOC100422687 NDNF ATG4C IGKV2-30
RN7SKP190 RPL34P5 ENSG00000235113 ISY1-RAB43 OR2M4 AL135746.1 ACTG1P19 CDH3-AS1 MIR378H LOC124909446 ZNF827 ENSG00000272800 C1orf94 MIR3922 TMEM185A ENSG00000279951 ENSG00000215199 ENSG00000279253 BCDIN3D ENSG00000267001 MRPL43 APCS AC092422.1 MFSD6 RPL31P7
Z98949.3 SNCAIP-AS2 CCDC149 ENSG00000223458 RNU6-302P ENSG00000233377 LOC124900325 ENSG00000277502 SPTLC1P1 SLC44A2 IGHV1-24 MAPK8IP1 RNA5SP60 CPSF1P1 AC106785.2 SDF4 ZIM2-AS1 ENSG00000197214 EIF3EP4 AL023806.1 RNU4-17P ENSG00000278954 LOC124906146 GINS1 KAT7P1
RPL21P36 CDKL1 ENSG00000198857 DDX49 ENSG00000254879 AC005606.2 AC023449.2 NLRP13 ENSG00000260440 RNU6-1008P ENSG00000249876 VN2R10P NPFF LPP-AS2 HIGD2AP1 MRPL52 ENSG00000253338 ENSG00000243007 FLII LINC00841 ENSG00000270099 DLX1 KLF1 ENSG00000267497 RN7SL551P
TSG101 SULT1A1 MS4A5 MIR6726 PTPN12 ENSG00000249302 LINC01097 GLDN RPL13AP17 TRMT1 DCST1-AS1 PARP6 TUBAP7 AP000962.1 PPL ENSG00000248767 ENSG00000277737 ENSG00000228015 ENSG00000271538 AC074131.1 QNG1 LINC02153 AL445933.2 C4orf46 LINC02375
SMIM15P2 RPS5P5 AL121928.1 RN7SL274P HNRNPH1 AMN1-AS1 LINC00908 RNU6-717P STAMBP ENSG00000203709 PLA2G4F BTBD7 SLC44A1 OR1E1 ZSCAN5A-AS1 FRMD8 ENSG00000226818 SORL1-AS1 AP001596.2 PHYHIP LOC107985213 FKBP9P1 CFAP69 ENSG00000279431 ENSG00000231018
ENSG00000234575 ENSG00000256817 PSME2P1 SNORD14A VPS26C MYADM TCF23 RNU6-657P CHRM3-AS2 ENSG00000260782 LOC105369329 ENSG00000234020 ENSG00000246263 ENSG00000253677 AL512380.1 NBPF19 C14orf39 LNCARSR GRID2IP VARS2 PDXDC2P-NPIPB14P SLC12A6 ENSG00000196661 ALG13 ENSG00000254192
LOC124900430 FAM13B MTCYBP44 ENSG00000234648 LOC100130881 AP000462.1 TMEM244 ENSG00000258960 IL18BP ENSG00000280320 HOXB1 ZBED8 ENSG00000223495 FLRT2-AS1 LNCROPM CHIA GPC4 RNU6-626P AL365356.4 RNF182 CTXN2 B3GALNT1 ENSG00000264404 RNU6-751P ENSG00000230783
ENSG00000178556 RNU6-629P TGFB2 ONECUT2 ENSG00000263345 FRZB ENSG00000237363 AC024560.1 CD164 HIPK3 NDST1 AC106729.1 ENSG00000263809 ITIH2 TRIM67 TLL2 SYNGR2 RNU6-989P LINC00471 OR6C68 LGR5 HFM1 LOC101926964 CRYZL1 SPTBN2
AL049833.1 ELMOD2 ENSG00000224751 NDUFS8 ZNF12 ZNF136 MRPS26 FOLR3P1 ENSG00000236848 C2orf76 RPS26P4 ENSG00000228966 AL392023.2 RPL37P20 HLA-DQB1 ARHGAP10 ZFP82 AC007333.1 FLI1 SDK2-AS1 ENSG00000267618 ENSG00000231328 MYOF RNU6-118P LINC01941
RNF215 MIR548S POT1 FLACC1 WDR45B ENSG00000244642 RPSAP4 AL590438.1 LUC7L2 OR9A3P TMEM250 ENSG00000233966 PDCL3 NAT14 MYH10 RN7SKP70 MIR874 LCN9 AL731566.2 HSPA8P3 LINC02188 AGTR1 ENSG00000276530 SLIRP ENSG00000258897
CCK ENSG00000235420 ENSG00000255430 ENSG00000232696 ENSG00000253224 C4A RN7SL402P EIF3FP3 AC007879.4 RNU6-876P ENSG00000280062 AL451042.1 CRYGN RPS3P1 HNRNPA1P45 PRAMENP AC007336.2 KSR1 ENSG00000267737 C11orf91 WDR97 RPSAP42 TBC1D3P5 DRC7 SHISA6
MBL2 SNORD113-6 C17orf107 ENSG00000242326 RALGAPA1 TYMSP2 ENSG00000255642 RNU6-469P ENSG00000270987 HSD3B1 ENSG00000279610 MIR10B ENSG00000230022 ZFAND2A-DT AC104457.2 LINC02404 ENSG00000261295 AC005618.2 LOC124904382 VAC14 PPP2R2A ENSG00000255311 SLC15A4 PLA1A PRR4
DPYSL3 ENSG00000269749 LINC02526 ENSG00000270997 LHFPL5 LSM10 RPL23AP56 JMJD1C-AS1 ENSG00000234569 RPS5P3 ENSG00000248415 MIS18A-AS1 STK24 ENSG00000217539 ENSG00000279166 ROPN1 AL138812.1 AC093833.1 REEP5 MYF5 SPINK9 ZNF766 DCUN1D5 ABCB6 SMARCA2
ENSG00000257539 TMEM39B VN1R106P LHFPL3-AS1 ENSG00000229023 ENSG00000278287 LINC02571 SNTB1-AS2 ENSG00000279033 SUCLG2 NBEAP2 ENSG00000232418 AC104777.1 SACS ENSG00000253114 RNU6-836P RPTN SNORA70 BHLHE22-AS1 ARHGEF17-AS1 ENSG00000224207 LOC729141 AL161421.1 WWP1-AS1 BAIAP3
SOX13 HTR3E SLC30A10 ANKRD11-DT SNORD93 RNU6-282P AC006538.3 RNA5SP449 ENSG00000213653 CATSPERH VWA2 AL390294.1 SETD3 ENSG00000230428 IGSF22 ENSG00000239872 LINC02582 AC106795.2 EEF1A1P22 TSPY26P TAC3 ENSG00000276738 AL355483.3 AC114810.1 MIR4742
ENSG00000169253 SIRPB3P ENSG00000267689 RNH1 ENSG00000237864 MKRN2OS OTOR ENSG00000242737 PTPN22 ITGB1BP1 VCPIP1 AC010528.1 KDM3B ENSG00000280404 MAL2-AS1 ENSG00000225978 MIR6894 LOC124900223 SNORA40 ENSG00000213711 ENSG00000229511 ENSG00000270775 NRN1 ENSG00000232857 SPATA18
ZNF121 NCK2 CCDC40 PMPCA ANAPC16 RPL18P3 HNRNPA3P16 MIR4464 ENSG00000176912 ZNF358 MTND4LP13 ENSG00000277422 ENSG00000229220 ENSG00000264458 ENSG00000268581 ENSG00000267241 ENSG00000233381 HES2 ENSG00000219666 LINC01444 LINC02107 TRMT6 SMAP1 AC138331.1 TMEM233
